Organism: Homo sapiens
Source: miEAA, miRPathDB GO Molecular function mature

microRNAs (2):
hsa-miR-424-5p, hsa-miR-503-5p

microRNA set: receptor-receptor interaction
